microRNA set: UUAGAUA
Species: Gallus gallus
Database: miEAA, miRBase Seed family mature

microRNAs (1):
- gga-miR-12274-3p
